Gene set: BL4198 (USP24)
Species: Homo sapiens
Database: Harmonizome dataset NURSA Protein Complexes
Set type: protein complex
Association: protein-protein complex associations by identification of protein in complex recovered using IP-MS
Measurement: protein complex by immuno-precipitation followed by mass spectrometry

Genes (44):
HSPB1, PSMD11, PDHX, PCMT1, SHROOM3, NUCLEOLIN, EEF1G, USP24, ARHGEF7, CALML5, HSPA1L, DCD, NFYA, LMNA, HSPA8, HMBOX1, RPL10A, EIF4A3, REEP3, HSPA5, MYH9, DLAT, PRDX2, PSMB8, NOLC1,
GIT1, TUBB, EEF1A1, RPL7, C4A, UBQLN1, FLNA, HSPA1A, CLCF1, CBR1, NCS1, HSP90AA1, HSP90AB1, TCOF1, TUBA1C, PGAP1, DLST, PARP1, FLNB
